GO term: alanyl aminopeptidase activity
Species: Sus scrofa
Database: Gene Ontology annotations
Description: Catalysis of the release of an N-terminal amino acid, preferentially alanine, from a wide range of peptides, amides and arylamides.
Identifier: GO:0016285
Synonyms: cytosol alanyl aminopeptidase activity
Parent terms: is a aminopeptidase activity
Aspect: molecular function
Evidence codes: EXP inferred from experiment; IEA electronic annotation

Genes annotated directly (2):
- ANPEP (alanyl aminopeptidase, membrane): enables, EXP PMID:8963385; IEA
- NPEPPS (aminopeptidase puromycin sensitive): enables, IEA
